# 1-phosphatidylinositol-3-kinase regulator activity

Organism: Macaca mulatta
Source: Gene Ontology annotations
Aspect: molecular function
Evidence codes: IBA biological aspect of ancestor; IEA electronic annotation

Modulates the activity of the enzyme 1-phosphatidylinositol-3-kinase activity.

Genes annotated directly (5):
- PIK3R3 (phosphoinositide-3-kinase regulatory subunit 3): enables, IEA; IBA
- PIK3R2 (phosphoinositide-3-kinase regulatory subunit 2): enables, IBA
- PIK3R5 (phosphoinositide-3-kinase regulatory subunit 5): enables, IBA; IEA
- PIK3R6 (phosphoinositide-3-kinase regulatory subunit 6): enables, IBA; IEA
- PIK3R1 (phosphoinositide-3-kinase regulatory subunit 1): enables, IBA

Identifier: GO:0046935
Synonyms: 1-phosphatidylinositol 3-kinase regulator activity
Parent terms: is a kinase regulator activity
